Organism: Homo sapiens
Source: Enrichr library Rummagene kinases
Set type: gene sets mined from supplementary tables of open-access papers
Resource: https://rummagene.com/

Genes (402):
AARSD1, AATF, ABCD3, ACTC1, ACTG1, AHNAK, AKAP13, ALB, ALYREF, ANAPC16, ANAPC7, ARHGEF2, ASH2L, ATAD3A, ATAD3B, ATAD3C, ATP5F1A, ATP5F1B, ATP5F1C, ATXN2L, BAG2, BAG3, BAG6, BANF1, BCLAF1,
BDP1, C1QBP, C1QTNF3, CAD, CALCOCO1, CALU, CAMK2D, CAMK2G, CAMSAP1, CAPN2, CAPRIN1, CAPZA1, CASC3, CAT, CBX3, CCAR2, CCDC137, CCT5, CDC27, CDK5RAP2, CEP20, CETN2, CETN3, CHCHD3, CHTOP,
CLINT1, CLTC, CNOT12, CPS1, CPSF1, CPSF2, CPSF3, CPSF4, CSNK1A1, CTTN, DCAF7, DDX1, DDX17, DDX21, DDX3X, DDX41, DDX5, DHX15, DHX36, DHX9, DPYSL2, DPYSL3, DPYSL4, DROSHA, DSP,
DYNLL1, DYRK1A, EEF1A1, EEF1A1P5, EFTUD2, EIF3A, EIF3B, EIF3C, EIF3CL, EIF3D, EIF3E, EIF3G, EIF3H, EIF3I, EIF3K, EIF3L, EIF4A1, EIF4A3, ELAVL1, EMD, EPPK1, ERH, EWSR1, FAM117B, FAM120A,
FAM53C, FARSA, FBL, FERMT2, FIP1L1, FLNA, FMR1, FUS, FXR1, FXR2, GANAB, GAPDH, GLCCI1, GNL3, GPS2, GRSF1, H1-2, H1-4, H1-5, H2AC12, H2BC5, HDAC3, HERC2, HNRNPA1, HNRNPA1L2,
HNRNPA1L3, HNRNPA2B1, HNRNPA3, HNRNPC, HNRNPCL1, HNRNPCL2, HNRNPCL4, HNRNPD, HNRNPDL, HNRNPF, HNRNPH1, HNRNPH2, HNRNPK, HNRNPL, HNRNPM, HNRNPR, HNRNPU, HNRNPUL1, HNRNPUL2, HP1BP3, HSP90AB1, HSP90AB3P, HSPA1A, HSPA5, HSPA8,
HSPA9, HSPB1, HSPB8, HSPD1, HTRA1, HUWE1, ICE1, IGF2BP1, IGF2BP3, ILF2, ILF3, IMMT, IMPDH2, INA, INTS5, JUP, KANK2, KCMF1, KDM6A, KHDRBS1, KIAA1217, KIF1C, KIF24, KIF7, KMT2D,
KNSTRN, LARP1, LDHA, LDHB, LMNA, LMO7, LRBA, LUZP1, MAP1A, MAP1B, MAP7, MATR3, MCM4, MCM6, MCM7, MRM1, MRPS26, MYH10, MYH9, MYL12A, MYL12B, MYL9, NCOA6, NCOR1, NES,
NOL10, NONO, NOTCH2, NPM1, NSUN2, NUCLEOLIN, NUP214, OTUD4, PABPC1, PABPC3, PABPC4, PAXIP1, PCBP1, PCBP2, PCM1, PCMT1, PCNT, PDE3A, PDLIM5, PGAM5, PHF6, PHGDH, PIGT, PKM, PKP4,
PLEC, PML, PNN, PPHLN1, PPL, PPP1CA, PPP1CB, PRDX1, PRKDC, PRMT1, PRPF19, PRRC2B, PTBP1, PTGES3L-AARSD1, PYCR3, RACK1, RALY, RAN, RBBP5, RBM10, RBM14, RBM14-RBM4, RBM6, RBMX, RCN1,
RCN2, RIF1, RNF169, RPL10A, RPL11, RPL12, RPL13, RPL13A, RPL14, RPL15, RPL17, RPL18, RPL18A, RPL19, RPL21, RPL22, RPL23, RPL23A, RPL24, RPL26, RPL26L1, RPL27, RPL27A, RPL28, RPL3,
RPL30, RPL31, RPL32, RPL34, RPL35A, RPL36, RPL37A, RPL37AP8, RPL38, RPL4, RPL5, RPL6, RPL7, RPL7A, RPL8, RPL9, RPLP0, RPLP0P6, RPLP1, RPLP2, RPS11, RPS12, RPS13, RPS14, RPS15,
RPS15A, RPS16, RPS17, RPS18, RPS19, RPS2, RPS20, RPS23, RPS24, RPS25, RPS26, RPS26P11, RPS27, RPS27A, RPS27L, RPS29, RPS3, RPS3A, RPS4X, RPS5, RPS6, RPS7, RPS8, RPS9, RRBP1,
RTRAF, RUVBL2, S100A10, SACK1G, SACK1H, SCRIB, SDF4, SEC13, SEC16A, SEC31A, SFPQ, SLC16A1, SLC25A10, SLC25A13, SLC25A3, SLC25A5, SLC3A2, SLK, SNRNP200, SNRPE, SPAG5, SPEN, SQSTM1, SRRM2, SUGP2,
SYNCRIP, SYNM, TAF15, TASOR, TBC1D2, TBL1X, TBL1XR1, TBL1Y, TCP1, TECR, TFG, THRAP3, TNS3, TONSL, TPM1, TPM4, TRA2B, TRAF7, TRIM21, TRIM27, TRIP12, TROAP, TTC28, TTK, TUBA1A,
TUBA1C, TUBA4A, TUBB, TUBB4B, TUBB6, TUFM, TUSC1, UBAP2, UBAP2L, USP9X, VIM, WAPL, WDR33, WDR47, WDR5, XRCC5, XRCC6, YBX1, YBX3, YLPM1, YWHAE, YWHAG, YWHAQ, YWHAZ, ZBTB1,
ZNF503, ZNF512

Gene list: PMC6461666-41598 2019 42445 MOESM2 ESM.xlsx-DYRK1A AbC2 IgG Rep2-Gene Symbol DYRK1A
Study: PMC6461666
